GO term: siRNA processing
Species: Macaca mulatta
Database: Gene Ontology annotations
Description: A process leading to the generation of a functional small interfering RNA (siRNA). Includes the cleavage of double-stranded RNA to form small interfering RNA molecules (siRNAs) of 21-23 nucleotides. May also include amplification of the siRNA by RNA-directed RNA polymerase.
Identifier: GO:0030422
Synonyms: chromatin silencing by small RNA, production of guide RNAs; chromatin silencing by small RNA, production of siRNA; production of guide RNAs involved in chromatin silencing by small RNA; production of guide RNAs involved in RNA interference; production of siRNA involved in chromatin silencing by small RNA; production of siRNA involved in post-transcriptional gene silencing by RNA
Parent terms: is a regulatory ncRNA processing
Aspect: biological process
Evidence codes: IBA biological aspect of ancestor; IEA electronic annotation

Genes annotated directly (8):
- DICER1 (dicer 1, ribonuclease III): involved in, IEA; IBA
- TERT (telomerase reverse transcriptase): involved in, IEA
- PRKRA (protein activator of interferon induced protein kinase EIF2AK2): involved in, IBA; IEA
- TARBP2 (TARBP2 subunit of RISC loading complex): involved in, IEA; IBA
- A0A5F7ZI87: involved in, IBA
- TSN (translin): involved in, IEA
- TSNAX (translin associated factor X): involved in, IEA
- HENMT1 (HEN methyltransferase 1): involved in, IBA
